Organism: Homo sapiens
Source: Harmonizome dataset DisGeNET Gene-Disease Associations
Set type: disease
Association: gene-disease associations curated from genetic association studies
Measurement: genetic association by data aggregation from genome-wide association and other genetic association studies

Genes (16):
TNNT1, TPM3, ACTA1, RIF1, ACTB, TTN, KBTBD13, CFL2, KLHL41, LMOD3, C16orf82, MYPN, TPM2, TPM1, NEB, KLHL40

Gene list: Nemaline Myopathy
A congenital structural myopathy characterized by generally non-progressive muscle weakness of varying severity; certain muscle fibers show the presence of rod-like structures called nemaline bodies. (Human Disease Ontology, DOID_3191)
Link: https://www.disgenet.org/browser/0/1/0/C0546125
